Organism: Homo sapiens
Source: Harmonizome dataset GO Biological Process Annotations 2015
Set type: biological process

Genes (91):
- AASDHPPT (aminoadipate-semialdehyde dehydrogenase-phosphopantetheinyl transferase)
- ABCC1 (ATP binding cassette subfamily C member 1 (ABCC1 blood group))
- ABCD4 (ATP binding cassette subfamily D member 4)
- ACACA (acetyl-CoA carboxylase alpha)
- ACACB (acetyl-CoA carboxylase beta)
- ACP3 (acid phosphatase 3)
- ACP5 (acid phosphatase 5, tartrate resistant)
- AKR1A1 (aldo-keto reductase family 1 member A1)
- AMN (amnion associated transmembrane protein)
- AOX1 (aldehyde oxidase 1)
- BTD (biotinidase)
- CBLIF (cobalamin binding intrinsic factor)
- CD320 (CD320 molecule)
- COASY (Coenzyme A synthase)
- CTRB2 (chymotrypsinogen B2)
- CUBN (cubilin)
- CYB5A (cytochrome b5 type A)
- CYB5R3 (cytochrome b5 reductase 3)
- DHFR (dihydrofolate reductase)
- ENPP1 (ectonucleotide pyrophosphatase/phosphodiesterase 1)
- FASN (fatty acid synthase)
- FLAD1 (flavin adenine dinucleotide synthetase 1)
- FOLR1 (folate receptor alpha)
- FPGS (folylpolyglutamate synthase)
- GCLC (glutamate-cysteine ligase catalytic subunit)
- GPHN (gephyrin)
- GSTO1 (glutathione S-transferase omega 1)
- GSTO2 (glutathione S-transferase omega 2)
- HLCS (holocarboxylase synthetase)
- LMBRD1 (LMBR1 domain containing 1)
- MCCC1 (methylcrotonyl-CoA carboxylase subunit 1)
- MCCC2 (methylcrotonyl-CoA carboxylase subunit 2)
- MMAA (metabolism of cobalamin associated A)
- MMAB (metabolism of cobalamin associated B)
- MMACHC (metabolism of cobalamin associated C)
- MMADHC (metabolism of cobalamin associated D)
- MMUT (methylmalonyl-CoA mutase)
- MOCOS (molybdenum cofactor sulfurase)
- MOCS1 (molybdenum cofactor synthesis 1)
- MOCS2 (molybdenum cofactor synthesis 2)
- MOCS3 (molybdenum cofactor synthesis 3)
- MTHFD1 (methylenetetrahydrofolate dehydrogenase, cyclohydrolase and formyltetrahydrofolate synthetase 1)
- MTHFR (methylenetetrahydrofolate reductase)
- MTR (5-methyltetrahydrofolate-homocysteine methyltransferase)
- MTRR (5-methyltetrahydrofolate-homocysteine methyltransferase reductase)
- NADK (NAD kinase)
- NADSYN1 (NAD synthetase 1)
- NAMPT (nicotinamide phosphoribosyltransferase)
- NAPRT (nicotinate phosphoribosyltransferase)
- NFS1 (NFS1 cysteine desulfurase)
- NMNAT1 (nicotinamide nucleotide adenylyltransferase 1)
- NMNAT2 (nicotinamide nucleotide adenylyltransferase 2)
- NMNAT3 (nicotinamide nucleotide adenylyltransferase 3)
- PANK1 (pantothenate kinase 1)
- PANK2 (pantothenate kinase 2)
- PC (pyruvate carboxylase)
- PCCA (propionyl-CoA carboxylase subunit alpha)
- PCCB (propionyl-CoA carboxylase subunit beta)
- PDXK (pyridoxal kinase)
- PDZD11 (PDZ domain containing 11)
- PNPO (pyridoxamine 5'-phosphate oxidase)
- PPCDC (phosphopantothenoylcysteine decarboxylase)
- PPCS (phosphopantothenoylcysteine synthetase)
- PRSS1 (serine protease 1)
- PRSS3 (serine protease 3)
- PSAT1 (phosphoserine aminotransferase 1)
- PTGIS (prostaglandin I2 synthase)
- PTGS2 (prostaglandin-endoperoxide synthase 2)
- QPRT (quinolinate phosphoribosyltransferase)
- RFK (riboflavin kinase)
- RGN (regucalcin)
- SHMT1 (serine hydroxymethyltransferase 1)
- SLC19A1 (solute carrier family 19 member 1)
- SLC19A2 (solute carrier family 19 member 2)
- SLC19A3 (solute carrier family 19 member 3)
- SLC23A1 (solute carrier family 23 member 1)
- SLC23A2 (solute carrier family 23 member 2)
- SLC25A16 (solute carrier family 25 member 16)
- SLC25A32 (solute carrier family 25 member 32)
- SLC2A1 (solute carrier family 2 member 1)
- SLC2A3 (solute carrier family 2 member 3)
- SLC46A1 (solute carrier family 46 member 1)
- SLC52A3 (solute carrier family 52 member 3)
- SLC5A6 (solute carrier family 5 member 6)
- TCN1 (transcobalamin 1)
- TCN2 (transcobalamin 2)
- THTPA (thiamine triphosphatase)
- TKTL1 (transketolase like 1)
- TPK1 (thiamin pyrophosphokinase 1)
- VNN1 (vanin 1)
- VNN2 (vanin 2)

Gene list: water-soluble vitamin metabolic process
The chemical reactions and pathways involving any of a diverse group of vitamins that are soluble in water. (Gene Ontology, GO_0006767)
Link: http://amigo.geneontology.org/amigo/term/GO:0006767
